# EphB4 (EPH receptor B4)

Organism: Homo sapiens
Source: KEA3, NetworKIN library
Content: substrates predicted by NetworKIN

Predicted substrates (41):
EFNB1, PIK3R1, CDH5, EPHA4, CUX1, KDR, ANGPT1, EPHA1, TIAM1, EGFR, EPHA7, EFNB2, IL13RA1, HVCN1, RASA1, CBL, DNM1, ADAM9, EPHA3, EPHA5, LYN, HNRNPA1, EPHB1, CRK, EPHB6,
SRC, SDC3, GRB2, PIK3CA, DVL2, CRKL, NRP1, EPHA2, TK1, PLEK2, EPHB4, EPHA8, PJA1, PTEN, EPHB3, PLCG2
